Phenotype: Protuberances at ends of long bones
Species: Homo sapiens
Database: Human Phenotype Ontology gene annotations
Description: The presence of multiple protuberances (bulges, or knobs) at the ends of the long bones.
Identifier: HP:0003105
Parent terms: is a Abnormal long bone morphology

Genes with this phenotype in their diseases (2):
- EXT1 (exostosin glycosyltransferase 1): exostoses, multiple, type 1 (OMIM:133700)
- EXT2 (exostosin glycosyltransferase 2): exostoses, multiple, type 2 (OMIM:133701)
